ion channel inhibitor activity
Homo sapiens, Harmonizome dataset GO Molecular Function Annotations 2015

Stops, prevents, or reduces the activity of an ion channel. (Gene Ontology, GO_0008200)

Link: http://amigo.geneontology.org/amigo/term/GO:0008200
Set type: molecular function

Genes (35):
KCNV1, PCSK9, MCUB, PACSIN3, KCNK2, SCN1B, STX7, FKBP1A, VAMP8, KCNMB2, STX1A, AMBP, RACK1, PRPF18, WNK4, DDI2, RASA1, NEDD4, VTI1B, WNK1, FKBP1B, KCNA5, ITPR1, NEDD4L, STX8,
CAV1, PHPT1, SLC30A1, NHERF4, TNNI3, ENSA, CAV3, WNK3, CFTR, CAMK2D
